Fetal Development-L2-Heart-Erythroblasts
Homo sapiens, Enrichr library Azimuth 2023

Set type: marker genes of a cell type
Resource: https://azimuth.hubmapconsortium.org/

Genes (9):
- SERPINB7 (serpin family B member 7)
- LY6K (lymphocyte antigen 6 family member K)
- SPRR2A (small proline rich protein 2A)
- PGBD4 (piggyBac transposable element derived 4)
- RP11-389C8.3
- SPATA41 (spermatogenesis associated 41)
- EIF3C (eukaryotic translation initiation factor 3 subunit C)
- RPL24P2 (RPL24 pseudogene 2)
- RP11-215A21.2
